Organism: Drosophila melanogaster
Source: FlyBase phenotype annotations (phenotypic class, or the anatomical structure affected)

Genes whose perturbation gives this phenotype (2):
- tll (tailless): tll<l49> PMID:17577205
- vvl (ventral veins lacking): vvl<dfr-E82> (embryonic stage 14) PMID:16326080

Further genes annotated to more specific terms (118):
- 26D19
- 29B70
- Abd-B (Abdominal B)
- amz
- aos (argos)
- Aos1 (Activator of SUMO 1)
- aph-1 (anterior pharynx defective 1)
- aPKC (atypical protein kinase C)
- asp (abnormal spindle)
- Atg1 (Autophagy-related 1)
- babo (baboon)
- ben (bendless)
- bif (bifocal)
- btd (buttonhead)
- ChAT (Choline acetyltransferase)
- chic (chickadee)
- Col4a1 (Collagen type IV alpha 1)
- CSN5 (COP9 signalosome subunit 5)
- da (daughterless)
- dally (division abnormally delayed)
- dap (dacapo)
- daw (dawdle)
- DCP2 (Decapping protein 2)
- Delta (delta)
- Dhc64C (Dynein heavy chain 64C)
- disco (disconnected)
- diva (divagari)
- dlg1 (discs large 1)
- dock (dreadlocks)
- dpn (deadpan)
- dpp (decapentaplegic)
- ds (dachsous)
- Dscam1 (Down syndrome cell adhesion molecule 1)
- E2f1 (E2F transcription factor 1)
- eddy (eddy)
- egh (egghead)
- emc (extra macrochaetae)
- ems (empty spiracles)
- Eph (Eph receptor tyrosine kinase)
- Ephrin (ephrin)
- ex (expanded)
- ey (eyeless)
- eya (eyes absent)
- fzy (fizzy)
- gish (gilgamesh)
- Gyc88E (Guanylyl cyclase at 88E)
- hbn (homeobrain)
- hh (hedgehog)
- hrn
- hth (homothorax)
- ida (imaginal discs arrested)
- InR (Insulin-like receptor)
- kali
- Kdm5 (Lysine demethylase 5)
- Klc (Kinesin light chain)
- klu (klumpfuss)
- l(1)dd3 (lethal (1) discs degenerate 3)
- l(2)gl (lethal (2) giant larvae)
- l(3)hem (lethal (3) hematopoiesis missing)
- l(3)LVC73
- l(3)mbt (lethal (3) malignant brain tumor)
- l(3)PL13
- Lar (Leukocyte-antigen-related-like)
- limbo (limbo)
- Lis-1 (Lissencephaly-1)
- LpR1 (Lipophorin receptor 1)
- Mad (Mothers against dpp)
- mbm (mushroom body miniature)
- mbmC (mushroom body miniature C)
- mbr (mushroom bodies reduced)
- Mcm3 (Minichromosome maintenance 3)
- mnb (minibrain)
- msn (misshapen)
- N (Notch)
- not (non-stop)
- numb (numb)
- Nup154 (Nucleoporin 154kD)
- O-fut1 (O-fucosyltransferase 1)
- Optix (optix)
- Orc6 (Origin recognition complex subunit 6)
- pasha (partner of drosha)
- Pcl (Polycomblike)
- PCNA (Proliferating cell nuclear antigen)
- Pen (Pendulin)
- Prosap (prosap)
- Ptp10D (Protein tyrosine phosphatase 10D)
- Ptp69D (Protein tyrosine phosphatase 69D)
- Raf (Raf oncogene)
- Reph (Regulator of eph expression)
- repo (reversed polarity)
- rho (rhomboid)
- robl (roadblock)
- RPA2 (Replication protein A2)
- RPA3 (Replication protein A3)
- Rx (Retinal Homeobox)
- Sce (Sex combs extra)
- scrib (scribble)
- shg (shotgun)
- Shmt (Serine hydroxymethyl transferase)
- shot (short stop)
- sli (slit)
- SmD3 (Small ribonucleoprotein particle protein SmD3)
- Smox (Smad on X)
- so (sine oculis)
- sol (small optic lobes)
- spi (spitz)
- Sps1 (Selenophosphate synthetase 1)
- stan (starry night)
- su(f) (suppressor of forked)
- Su(H) (Suppressor of Hairless)
- Su(var)205 (Suppressor of variegation 205)
- TBC1D23 (TBC1 domain family member 23)
- tor (torso)
- Treh (Trehalase)
- trol (terribly reduced optic lobes)
- tws (twins)
- wg (wingless)
- wkp

Phenotype: larval protocerebrum
Protocerebrum of the embryo/larva.
Identifier: FBbt:00001925
Synonyms: embryonic/larval protocerebrum
Parent terms: is a larval neuromere; is a protocerebrum; part of larval supraesophageal zone
Child terms with annotated genes: embryonic/larval optic lobe (93); embryonic/larval mushroom body (28)
